interleukin-11 receptor activity
Gallus gallus, Gene Ontology annotations

Combining with interleukin-11 and transmitting the signal from one side of the membrane to the other to initiate a change in cell activity.

Identifier: GO:0004921
Synonyms: IL-11 receptor activity; IL-11R
Parent terms: is a cytokine receptor activity
Aspect: molecular function
Evidence codes: IBA biological aspect of ancestor; IEA electronic annotation

Genes annotated directly (4):
- CNTFR (ciliary neurotrophic factor receptor): enables, IBA
- IL11RA (interleukin 11 receptor subunit alpha): enables, IBA; IEA
- IL6R (interleukin 6 receptor): enables, IBA
- IL6ST (interleukin 6 signal transducer): contributes to, IEA
